Organism: Homo sapiens
Source: ChEA3 tissue library, liver
Content: genes co-expressed with the factor in samples of this tissue

Co-expressed genes (300):
RP3-370M22.8 TNNC2 GRAP2 LIMS1 PF4 ALOX12 RP11-1180F24.1 TUBA8 PTCRA RP11-142C4.5 ENKUR BEND2 PIP4P2 GP9 GUCY1B1 GP1BA DNM3 AP000705.8 E2F6P4 RGS10 GLYATL1P1 ARMC3 CXCR2P1 MPIG6B SH3BGRL
PPBPP2 CMTM5 TMEM40 GPR55 LY6G6F INKA1 FAM81B AC007906.1 TM6SF1 CCL5 CD226 PIP4K2A GP6 ACRBP TRAPPC3L ZNF271P GLYATL1P2 TREML1 CLK3P2 NRGN CAVIN2 BANK1 LGALS12 SELP EFHC2
F13A1 RGS6 SLC18A2 DDX11L1 PTP4A2P2 RRM2P3 ATL1 GNG11 AKAP19 RP11-628J14.1 MED12L METTL21EP NT5C3A SPX ACCSL PDE6H ZNF185 DYTN TUBB1 ANKRD55 SKAP2 CCDC175 WHAMMP2 RPL23AP37 MAP3K7CL
DAPP1 MPL TLR5 SVIP PLEKHA8P1 NT5C3AP1 RP11-550F7.1 PCP2 P2RY12 SLA2 VN1R110P SCGB1C2 RARRES2P4 CPNE5 CTD-3214H19.16 GNG8 SCFD2 RP11-420K14.3 TRBV7-5 KIF2A MTURN HACD4 RP11-578F21.9 FRMD3 PXT1
RP11-142C4.4 CCT6A2P TPT1P4 BPIFB3 NCBP2L AL356053.1 RNF212B SNAP23 PRKAR2B MLH3 RAB37 RP11-179A10.2 CFAP161 WHAMMP3 STMP1 SH3BGRL2 CATSPER1 ELOVL7 PRR29 CCT6A3P C12orf76 LY6G5C NAT8B ITGA2B MARCKSL1P2
PF4V1 TLK1 PLAAT1 RGS18 ZNF438 PRUNE1 STON2 NEXN PSTPIP2 TRBV5-4 TP53TG3D MMD ESAM TRPC2 TRAPPC2 GP5 H2AC6 CYP2F2P ASS1P1 LMOD3 CETN4P LANCL3 FAM30C ZNF365 TBPL1
AGBL5 GP1BB MORC1 PPBP FYB1 TRBV7-2 SMIM5 MARCHF2 RD3L DNAH12 RUFY1 SCGB1C1 LY6G6E TRBV28 KIF28P GSTM5 DDX11L9 SNN DDX11L2 OR2B6 HNRNPA1P40 LSMEM1 MFSD1 P2RX1 JSRP1
AC093616.4 MBNL1 KCNA3 CABP5 AP003068.18 PCNP RSPH14 ARHGAP18 PVALB GGTA1P AP1S2 DRC7 PTGS1 YPEL5 GSTA6P TRBV7-4 TMEM91 GPSM3 DGKG LOXHD1 OR2B2 CRBN RSU1 SEC14L5 FTH1P20
OST4 OR2L13 GNAZ ITGB3 SLFN14 H1-6 ROPN1L TRAPPC1 PCMTD1 RP11-420K14.2 ZFAND1 UBXN11 TXNL4B ZGLP1 LY6G6D SLC8A3 TTC33 CARD16 DDX11L16 FKBP1C PTPN18 TMC1 BBOF1 GLYATL2 ACSBG1
WFDC3 ARPC1B AF146191.1 BEX3 PTGES3L CARD19 CNST TREML3P ITM2A CPNE4 TMEM140 LAT RAP2B DAMA-236L13.19 NDUFAF4P3 ARHGAP6 PRTFDC1 IRAG2 GLA ARL6IP5 PGBD4P1 INKA2 RAB33A UIMC1 RABGAP1L
MAPRE2 M1AP LGALSL FAM30B ARHGEF9 RP1-34B20.4 TNFSF4 CHRNA2 CD40LG DDX11L10 SLC6A4 POC1B CYP2F1 TRIM40 KIFAP3 PCDHGA10 SBSPON MEIS1 TRPC6 VEPH1 RP11-578C11.2 CCDC7 C6orf62 RAB27B PELI2
MIR1199 VAMP7 AQP10 MCEMP1 CMAHP SRSF6 ILK ZCCHC17 SCLT1 AC097711.1 AC006116.27 MYZAP TEX9 NT5M SAXO6 PDCD10 FO538757.2 EGF CD28 ZNF876P XIRP2 AC006509.7 HTR2A DIMT1 NIPSNAP3B

Transcription factor: MAX (MYC associated transcriptional regulator X)
